Organism: Sus scrofa
Source: Gene Ontology annotations
Aspect: molecular function
Evidence codes: IBA biological aspect of ancestor; IEA electronic annotation

Genes annotated directly (2):
- CRABP2: enables, IBA; IEA
- NR2F2 (nuclear receptor subfamily 2 group F member 2): enables, IBA; IEA

Genes annotated directly: enables, IEA (7):
- CYP26A1 (cytochrome P450 family 26 subfamily A member 1)
- CYP26B1 (cytochrome P450 family 26 subfamily B member 1)
- CYP26C1 (cytochrome P450 family 26 subfamily C member 1)
- CYP2W1 (cytochrome P450 family 2 subfamily W member 1)
- RARA
- RXRA (retinoid X receptor alpha)
- SERPINA5 (serpin family A member 5)

GO term: retinoic acid binding
Binding to retinoic acid, 3,7-dimethyl-9-(2,6,-trimethyl-1-cyclohexen-1-yl)-2,4,6,8-nonatetraenoic acid.
Identifier: GO:0001972
Parent terms: is a retinoid binding; is a monocarboxylic acid binding
